Complement system regulators and receptors
Homo sapiens, HGNC gene groups

References: PMID:22773339, PMID:29914697.

Identifier: HGNC group 1639
Parent terms: subgroup of Complement system

Members (29):
C3AR1, C4BPA, C4BPB, C5AR1, CD46, CD55, CD59, CD93, CFH, CFHR1, CFHR2, CFHR3, CFHR4, CFHR5, CFI, CLU, CR1, CR2, CSMD1, CSMD2, CSMD3, ELANE, F2, ITGAM, ITGAX,
ITGB2, SERPING1, VSIG4, VTN
